Organism: Mus musculus
Source: miEAA, GO Annotations indirect mature

microRNAs (3):
- mmu-miR-7b-5p
- mmu-miR-34b-5p
- mmu-let-7b-5p

microRNA set: alpha-2C adrenergic receptor binding (GO:0031696)
